Organism: Nakaseomyces glabratus CBS 138
Source: Gene Ontology annotations
Aspect: cellular component
Evidence codes: IDA direct assay

Genes annotated directly (1):
- PMA1: part of, IDA PMID:33562124

Further genes annotated to more specific terms (19):
ANC1 CAGL0B04609g CAGL0C02959g CAGL0D04048g CAGL0E06204g CAGL0F08987g CAGL0H03938g CAGL0I01562g CAGL0I05258g CAGL0J00627g CAGL0J04180g CAGL0L05126g CAGL0M00660g CAGL0M03201g HDA1 HTZ1 STV1 VMA13 VMA2

GO term: ATPase complex
A protein complex which is capable of ATPase activity.
Identifier: GO:1904949
Parent terms: is a catalytic complex
Child terms with annotated genes: proton-transporting V-type ATPase complex (12); SWI/SNF superfamily-type complex (7)
